Organism: Homo sapiens
Source: Rat Genome Database disease ontology annotations
Evidence codes: IAGP association of genotype and phenotype

Genes annotated directly (1):
- PERP (p53 apoptosis effector related to PMP22): IAGP from ClinVar; IAGP from OMIM

Disease: Erythrokeratodermia Variabilis et Progressiva 7
A palmoplantar keratoderma that extends to the dorsal surface of the hands and feet (transgrediens), as well as erythematous annular skin lesions, caused by homozygous mutation in the PERP gene on chromosome 6q23. (OMIM)
Identifier: DOID:9000198
Synonyms: EKVP7
Parent terms: is a erythrokeratodermia variabilis
